Organism: Drosophila melanogaster
Source: Gene Ontology annotations
Aspect: biological process
Evidence codes: IMP mutant phenotype; NAS non-traceable author statement; TAS traceable author statement

Genes annotated directly (9):
- Galphas (G protein alpha subunit s): involved in, NAS PMID:11715043
- iav (inactive): involved in, NAS PMID:12490253
- Tdc2 (Tyrosine decarboxylase 2): involved in, IMP PMID:17638385
- per (period): involved in, NAS PMID:11715043
- moody (moody): involved in, IMP PMID:16213219
- cyc (cycle): involved in, TAS PMID:12490253
- Clk (Clock): involved in, NAS PMID:11715043; TAS PMID:12490253
- dco (discs overgrown): involved in, IMP PMID:10446052
- Pka-R2 (Protein kinase, cAMP-dependent, regulatory subunit type 2): involved in, IMP PMID:10781603; NAS PMID:11715043

GO term: behavioral response to cocaine
Any process that results in a change in the behavior of an organism as a result of a cocaine stimulus.
Identifier: GO:0048148
Synonyms: behavioural response to cocaine
Parent terms: is a adult behavior; part of response to cocaine
